GO term: laminin-321 trimer
Species: Mus musculus
Database: Gene Ontology annotations
Description: A laminin complex composed of alpha3, beta2 and gamma1 polypeptide chains.
Identifier: GO:0005612
Synonyms: laminin-7 complex; laminin-7A
Parent terms: is a laminin trimer
Aspect: cellular component
Evidence codes: IEA electronic annotation; TAS traceable author statement

Genes annotated directly (3):
- Lama3 (laminin, alpha 3): part of, TAS PMID:21421915; IEA
- Lamb2 (laminin, beta 2): part of, TAS PMID:21421915; IEA
- Lamc1 (laminin, gamma 1): part of, TAS PMID:21421915; IEA
